Organism: Sus scrofa
Source: Gene Ontology annotations
Aspect: biological process
Evidence codes: IEA electronic annotation

Genes annotated directly (3):
- DCTN1 (dynactin subunit 1): involved in, IEA
- LHX1 (LIM homeobox 1): involved in, IEA
- VSTM5 (V-set and transmembrane domain containing 5): involved in, IEA

Further genes annotated to more specific terms (4):
TBX20, MNX1, ASCL1, DLL4

GO term: ventral spinal cord development
The process whose specific outcome is the progression of the ventral region of the spinal cord over time, from its formation to the mature structure. The neurons of the ventral region of the mature spinal cord participate in motor output.
Identifier: GO:0021517
Parent terms: is a animal gross anatomical part developmental process; part of spinal cord development
Child terms with annotated genes: ventral spinal cord interneuron differentiation (2); spinal cord motor neuron differentiation (2)
